Phenotype: Paratracheal lymphadenopathy
Species: Homo sapiens
Database: Human Phenotype Ontology gene annotations
Description: Enlargement of lymph nodes surrounding the trachea.
Identifier: HP:0033280
Parent terms: is a Lymphadenopathy

Genes with this phenotype in their diseases (1):
- STING1 (stimulator of interferon response cGAMP interactor 1): STING-associated vasculopathy with onset in infancy (OMIM:615934, 6/6)
